allantoicase activity
Aspergillus nidulans FGSC A4, Gene Ontology annotations

Catalysis of the reaction: allantoate + H2O = (S)-ureidoglycolate + urea.

Identifier: GO:0004037
Synonyms: allantoine amidinohydrolase activity
Parent terms: is a hydrolase activity, acting on carbon-nitrogen (but not peptide) bonds, in linear amidines
Aspect: molecular function
Evidence codes: IBA biological aspect of ancestor; IEA electronic annotation

Genes annotated directly (1):
- ANIA_03104 (allantoicase): enables, IBA; IEA
